Transcription factor: OTX2 (orthodenticle homeobox 2)
Species: Homo sapiens
Database: ChEA3 tissue library, urinary
Content: genes co-expressed with the factor in samples of this tissue

Co-expressed genes (300):
GET1P1, LIN28A, DAZL, SOX2, RP11-486M3.3, GARIN1B, C1orf94, CUZD1, CNMD, L1TD1, HES3, FGFBP3, FEZF1, CRIPTO, RP11-640N20.6, TRIM71, LRRN1, DNMT3B, ZIC3, CFAP95, USP44, CYP2A13, VRTN, RP5-1155K23.4, POLR3G,
TERF1, NLGN4X, HTR1A, ZFP42, CENPVL1, RP11-141O19.1, OPTC, RP11-547M24.1, SYT6, HNRNPA1, HAPLN4, RIT2, GPC4, APELA, CST11, PTPRZ1, SLC7A3, KRTAP13-4, UGP2, DPPA5, SEPHS1, ANOS1, RP11-320A16.1, AASS, FAM131B,
CAMKV, HLA-DPA3, RND2, AP1S2, ZSCAN10, GYG2, NKAIN1, POU5F1, PMEL, GABRB3, NR6A1, GUCA1A, NAP1L3, SYNDIG1L, ECEL1P1, GABRA5, CRYGEP, CACNG7, CHRNA9, STK26, FOXA3, NLN, UCMA, TUNAR, ECEL1P2,
LRAT, IGSF1, GPR19, MSANTD3-TMEFF1, GPR176, DPPA4, CCDC63, NKX1-2, MTA3, RPL39L, GPM6B, GPR139, NANOGP8, PROKR1, PDYN, OR52A1, MEGF10, C13orf42, CCKBR, HSP90AB1, LHFPL1, GH2, RP11-277E18.2, CCDC172, CYP26A1,
BNIP3P9, RP11-359E7.3, CRYBA4, RP11-350D17.3, PHC1, IDO1, SALL2, CRABP1, PRDM14, VAT1L, CTPS2, PKIB, GRID2, TMEM151B, EIF4E1B, CHGA, PLAAT5, CPNE9, C19orf84, FOXH1, HCN4, SLC27A6, C5orf47, PSIP1, SLC2A3,
PCYT1B, SINHCAF, RP11-478C6.5, CTD-2195M15.1, SLC16A1, GTF2E1, CENPH, PPM1J, LCN9, RPL7P20, TAFA4, GLT6D1, ADD2, GLT1D1, CCNG1, AKAP14, RIMS3, TNFSF11, TMEM121B, ATP1A2, SPATA31A6, HTR3A, RMI2, KIF5A, PABPC1L2B,
VN1R46P, TMEM132B, NUDT10, PLA2G3, SLC25A3P1, SEPTIN3, VASH2, RAB39B, MSH2, MAGEB3, SET, CDX4, NPM1, ETV3L, IGF2BP3, RP11-359H3.1, CTD-2561J22.3, PSAT1, CYP2S1, RP11-554D14.2, HSPE1-MOB4, RAD1P2, AGPAT5, LRRK1, BUB1B,
ZDHHC22, CCNB1IP1, WNT8A, GJA1, UNC5D, RAB3C, PPP1CC, NELL2, FKBP1B, GLS2, CDCA7L, NAP1L2, CATSPER4, OR52N2, RP11-114H24.2, MAGEB1, CTD-2537I9.19, CALN1, FZD7, KB-1125A3.14, ZNF649, GRPR, GDPD2, DPYSL3, ZC4H2,
AZGP1P2, CA11, FAM90A28P, GFY, RP11-240B13.2, CNTNAP2, OR7E5P, NUDT11, NUP54, NANOGP2, CCNJ, PLP1, MOB4, CEBPZ, NME8, TAFA3, WDHD1, TRAPPC13P1, CD24, LRRC37A12P, ANO10, BCAT1, RP11-78F17.3, TENT5B, SALL4,
DEPDC1B, PTPN5, TEX13B, ZNF589, HAUS1, RBPMS2, FNDC7, LRIG1, INPP5F, SFRP1, RNASEH1P1, ACTN3, KLHL23, DPPA3, HHLA1, RP3-365I19.2, PDZD4, EIF2AK4, M1AP, AKIRIN1, LARP7, TSGA10IP, PCDHA11, DESI2, RLN3,
KLHL7, PRIM1, JPH4, VRK1, TRIM36, MSX2P1, TESMIN, SIRT1, PAICS, KLRF2, NAE1, TMEM132D, DLGAP5, TRBV26OR9-2, GFPT2, CLDN6, PPIAP14, IGSF21, PROKR2, CCDC177, RTN4IP1, CTD-2207O23.12, BOD1, KYAT3, SNRPN,
SCG3, RRAS2, ADAMTS19, NCAN, NDUFAF7, TSLIG3B, ADCYAP1R1, IGFBPL1, ZNF732, GALNTL5, CTSV, IGLON5, AC084121.17, ARHGAP19, FAM86C2P, PAICSP7, DSCC1, RHBDL3, NASP, SYN3, WIPF3, NPIPA2, FXYD7, RP11-566K19.9, PUDP
